Organism: Homo sapiens
Source: Harmonizome dataset HuGE Navigator Gene-Phenotype Associations
Set type: phenotype
Association: gene-phenotype associations by automated GWAS curation
Measurement: genetic association by text-mining

Genes (8):
- MBL2 (mannose binding lectin 2)
- C1QBP (complement C1q binding protein)
- FCGR2A (Fc gamma receptor IIa)
- TNF (tumor necrosis factor)
- NOS3 (nitric oxide synthase 3)
- ACE (angiotensin I converting enzyme)
- IL10 (interleukin 10)
- RPAIN (RPA interacting protein)

Set: Pneumonia, Viral
